Organism: Homo sapiens
Source: Harmonizome dataset GeneRIF Biological Term Annotations
Set type: biological term
Association: gene-biological term associations from literature-supported statements describing functions of genes
Measurement: association by literature curation

Genes (8):
- ABCA4 (ATP binding cassette subfamily A member 4)
- CRB1 (crumbs cell polarity complex component 1)
- GDNF (glial cell derived neurotrophic factor)
- GUCA1B (guanylate cyclase activator 1B)
- MFRP (membrane frizzled-related protein)
- PITPNM3 (PITPNM family member 3)
- RHO (rhodopsin)
- RRH (retinal pigment epithelium-derived rhodopsin homolog)

Gene set: degenerations
